Organism: Homo sapiens
Source: ChEA3 tissue library, liver
Content: genes co-expressed with the factor in samples of this tissue

Co-expressed genes (299):
MKLN1 ARHGEF12 PDZD8 ERBIN RNF169 LMBRD2 STRN MAP3K2 RICTOR GTF2A1 TBCEL ATP13A3 DDX6 UBR3 NHLRC2 RBM27 XRN1 KANSL1L PPP4R3B KLHL24 PKN2 CEP120 ZNF510 PTAR1 ZFP91
ITCH ZNF148 BACH1 FNIP1 RALGAPA1 TRIM33 LRRC58 VCPIP1 HYCC2 SNX13 OPA1 ALG10B LARP4 FCHO2 PPP6R3 MON2 ZNF24 MSL2 PUM2 EPS15 UHMK1 PCF11 MED13 PANK3 TMEM170B
PICALM KIAA1143 CUL5 TRPM7 PHF3 FNIP2 UBR2 PPM1A BRWD1 PDS5A REV1 ZNF507 UBE3A MORC3 LCOR NDUFS1 YTHDC2 TOGARAM1 MPDZ RMND5A ATXN7 USP6NL AHR ERCC6L2 DICER1
SUZ12 HECTD1 LTN1 CEP192 ATM ZNF644 TASOR MBTD1 FBXL4 NPAT ATG2B ELK4 VPS13C CEPT1 CTDSPL2 ICE2 PIK3R4 RC3H1 CLASP2 ZNF254 ERI2 GEN1 PPP4R2 U2SURP TTC21B
SMC5 TRAPPC8 TPP2 GABPA RAPGEF6 CPEB4 EVI5 PIKFYVE PALS1 LIN54 IREB2 SMAD4 CREBRF FBXL3 WASHC4 UBXN7 CELF1 RTTN KLF12 ZZZ3 ASXL2 DDI2 CDKN1B CEP57 USF3
FOXN2 SIRT1 ARHGAP42 EEIG2 NCAPD3 DCUN1D1 RALGPS2 KRIT1 TLCD4 FRRS1 PHC3 KLHL15 AFF1 SLC35A3 NF1 NCOA2 SPG11 MPHOSPH9 NCBP1 ZNF654 TMPO TNKS2 TMEM161B XPO4 ZNF780B
ZKSCAN8 TBC1D23 ZBTB37 DMXL1 FGD4 QKI TRIP12 IPO8 OTUD4 BICRAL SLC25A40 SIKE1 RBM12B DBT SCAF11 ACAP2 HIPK1 CHD1 PRP4K TOMM70 B4GALNT2 C2CD5 TMEM106B WAPL MLLT10
MTREX ALS2 NAPEPLD ZMYM4 SMCHD1 RELCH MAP3K1 RMP64 QSER1 DMXL2 DENND4C DHFR STX17 CEP295 CPSF2 RABEP1 TOP2B BIRC6 SECISBP2L MYCBP2 SORL1 SETX DLG1 SREK1 DPYD
RIF1 NUP153 EPC2 PCM1 ITGA9 RAB11FIP2 SMC6 LNPEP SETD2 PREPL RBM15 KLHL8 WDR3 CNOT6L DPY19L4 NIPBL INTS2 AFTPH DYRK1A VIRMA ZBTB11 ATP11B SENP6 KAT2B MAPK14
TMED8 EXOC5 ZYG11B ATOSA CERT1 SLC16A7 ATAD2B ZNF678 NEK1 ZNF451 USP24 EPM2AIP1 POLK AKAP6 VPS13A RB1CC1 LRRC40 DNAJC21 TOPORS LRP6 MDN1 NUCKS1 WDR7 RBAK MGA
ZBTB10 CUL3 PDS5B MAPK8 CCP110 PTPN11 KLF3 SHPRH ZDHHC17 RC3H2 USP37 ZDHHC21 HAUS6 HLTF TFDP2 TRAPPC6B NAB1 SMARCA2 VWA8 PPP3R1 RANBP2 AKAP11 CCDC39 ZNF326 RAPGEF2
USP34 ZNF736 GAB1 CBX5P1 SP1 FAM149B1 CMTR2 PUS7L CNOT1 CDC40 ZBTB6 CDC14B NEMP1 CEP97 PIK3C3 SYDE2 USP32 IKZF5 PPIP5K2 CCNT1 C9orf72 ITSN2 FBXO28 ZNF12

Transcription factor: ZBTB44 (zinc finger and BTB domain containing 44)
